Disease: endometrial hyperplasia
Species: Xenopus laevis
Database: Alliance of Genome Resources disease annotations
Description: An uterine benign neoplasm that is characterized by excessive proliferation of the cells of the endometrium.
Identifier: DOID:0080365
Synonyms: endometrial hyperplasias
Parent terms: is a uterine benign neoplasm; is a endometrial disease
Evidence codes: IEA electronic annotation

Associated genes (17):
- birc5.L (baculoviral IAP repeat containing 5 L homeolog): marker via orthology, IEA based on BIRC5 (Hsa)
- birc5.S (baculoviral IAP repeat containing 5 S homeolog): marker via orthology, IEA based on BIRC5 (Hsa)
- birc5l.L (baculoviral IAP repeat-containing 5 like L homeolog): marker via orthology, IEA based on BIRC5 (Hsa)
- birc5l.S (baculoviral IAP repeat-containing 5 like S homeolog): marker via orthology, IEA based on BIRC5 (Hsa)
- cdc25b.L (cell division cycle 25B L homeolog): marker via orthology, IEA based on CDC25B (Hsa)
- cdc25b.S (cell division cycle 25B S homeolog): marker via orthology, IEA based on CDC25B (Hsa)
- cdc25c.L (cell division cycle 25C L homeolog): marker via orthology, IEA based on CDC25C (Hsa)
- cdc25c.S (cell division cycle 25C S homeolog): marker via orthology, IEA based on CDC25C (Hsa)
- jup.L (junction plakoglobin L homeolog): marker via orthology, IEA based on JUP (Hsa)
- jup.S (junction plakoglobin S homeolog): marker via orthology, IEA based on JUP (Hsa)
- krasl.L (KRAS proto-oncogene, GTPase like L homeolog): implicated via orthology, IEA based on KRAS (Hsa)
- krasl.S (KRAS proto-oncogene, GTPase like S homeolog): implicated via orthology, IEA based on KRAS (Hsa)
- mmp7.L (matrix metallopeptidase 7 L homeolog): marker via orthology, IEA based on MMP7 (Hsa)
- mmp7.S (matrix metallopeptidase 7 S homeolog): marker via orthology, IEA based on MMP7 (Hsa)
- ptk2.L (protein tyrosine kinase 2 L homeolog): marker via orthology, IEA based on PTK2 (Hsa)
- ptk2.S (protein tyrosine kinase 2 S homeolog): marker via orthology, IEA based on PTK2 (Hsa)
- skp2.L (S-phase kinase-associated protein 2, E3 ubiquitin protein ligase L homeolog): marker via orthology, IEA based on SKP2 (Hsa)
